microRNA set: YTHDC2
Species: Homo sapiens
Database: miEAA, NPInter precursor

microRNAs (4):
hsa-mir-30c-1, hsa-mir-137, hsa-mir-181d, hsa-mir-181c
